Gene list: Polytene chromosome
Species: Homo sapiens
Database: Enrichr library Jensen COMPARTMENTS
Set type: proteins located in a subcellular compartment
Resource: http://compartments.jensenlab.org/

Genes (203):
RPL11, RPL12, H2AC8, HLA-DMA, HSPB8, XDH, RPL36, HMGN1, ZKSCAN3, SORD, MED13, TBL1Y, DAZL, ZFR, RPL8, PDS5A, POLR2G, DAZ1, DUSP8, H4C13, HBZ, ECEL1, SBF1, CHD1, LRWD1,
PLAGL2, TRRAP, RFC1, OTUB1, SLC8A2, MT-CO1, ITM2B, TFDP3, EIF4A3, JPT1, BRWD1, CDV3, BLOC1S2, ZBED1, H4C16, H4C12, SCGB1D4, WAPL, MED14, HLA-DRA, RREB1, H4C6, YBX1, ARMS2, SSRP1,
APRT, RING1, GTF2F2, TBPL1, OGT, H19, CBX5, GLYATL1, TWIST1, LEO1, CHD3, DCAF1, CDK12, ZMYM3, TADA2B, KAT2B, PIWIL1, GUCA1B, PSMD7, SPIB, HOXA9, RPS4X, TRIM24, H4C14, H4C15,
SURF6, KAT5, CTBP1, MPG, CHRNA1, BRD2, RPL4, TGS1, RPL29, SPOCK1, MORF4L1, SRSF6, CDK13, HPGDS, H4C1, FXYD5, CHRNE, GHDC, LIN54, NCAPD3, SMARCB1, E2F2, EPC1, H4C3, NELFE,
MRPL49, RBM14, KIDINS220, LIN9, ATRX, SMARCA4, CIAPIN1, SRCAP, RPS11, MXD1, NOTUM, DUSP5, HOXA7, MSL2, KIFBP, RPL27A, MED26, OVGP1, NOTCH1, RPL3, ADAM8, PRINS, TFPI, H4C9, TADA3,
BPTF, SMARCA1, SPAG9, PRCD, PIWIL4, DNAI1, DNAJB9, CFDP1, TADA2A, TMEM63C, TOP1, BRF1, RPS9, NDUFB4, CTDP1, SLC25A15, SNW1, DEAF1, H4C11, H4C5, ENY2, PPIA, TCERG1, TTF1, RPL18A,
CHD7, LSP1, TBL1XR1, RPS20, HSPA4, H1-0, AP1M1, ARG2, RPS18, SMARCA5, LRRC25, RGL1, H2AZ2, JARID2, KDM2B, H2BC21, BAZ2A, E2F7, SMARCA2, H2AC4, H4C2, SUPT6H, RNF34, TBL1X, MED30,
GTF2F1, CNGB1, TBCC, NELFB, AK2, ERCC3, MGAM, TREH, H4C8, SUPT4H1, HNRNPA1, HLCS, L3MBTL1, MT-CO2, CCNK, RTF1, HSPB1, H4C4, SP140, LGALS4, ELL, ERCC2, LAX1, SMU1, NELFCD,
CXCL11, PLPPR4, RPL19
